Organism: Rattus norvegicus
Source: Gene Ontology annotations
Aspect: biological process
Further genes annotated only to more specific terms: 305
Evidence codes: IBA biological aspect of ancestor; IDA direct assay; IEA electronic annotation; IMP mutant phenotype; ISO sequence orthology; ISS sequence or structural similarity

Genes annotated directly (19):
- Ceacam1 (CEA cell adhesion molecule 1): involved in, IDA PMID:11694516
- Tiam1 (TIAM Rac1 associated GEF 1): involved in, IMP PMID:22564263
- Epha7 (Eph receptor A7): involved in, ISS; IEA; ISO
- Il1a (interleukin 1 alpha): involved in, IBA
- Styx (serine/threonine/tyrosine interacting protein): involved in, IBA; ISO
- Il1b (interleukin 1 beta): involved in, IBA; ISO
- Nf1 (neurofibromin 1): acts upstream of or within, ISO
- Sack1d (scaffolding CK1 anchoring protein D): involved in, IBA; IEA; ISO
- Hmgcr (3-hydroxy-3-methylglutaryl-CoA reductase): acts upstream of or within, ISO | involved in, IEA
- Ece1 (endothelin converting enzyme 1): involved in, IMP PMID:21878523
- L1cam (L1 cell adhesion molecule): involved in, IDA PMID:16478533
- Mir145 (microRNA 145): involved in, IDA (part of negative regulation of cardiac muscle hypertrophy) PMID:23624080
- Fgfr2 (fibroblast growth factor receptor 2): acts upstream of or within, ISO
- Ephb1 (Eph receptor B1): involved in, ISS; IEA; ISO
- Bmp4 (bone morphogenetic protein 4): involved in, IDA PMID:19229878
- Crhr2 (corticotropin releasing hormone receptor 2): involved in, IMP PMID:21277852
- Prmt5 (protein arginine methyltransferase 5): involved in, IMP PMID:21917714
- Map2k1 (mitogen activated protein kinase kinase 1): involved in, IDA PMID:26581593
- Frs2 (fibroblast growth factor receptor substrate 2): acts upstream of or within, ISO

Genes annotated directly: involved in, ISO (6):
Btla Ccn1 Fn1 Nek10 Rasgrp1 Tnfrsf14

Genes annotated directly: involved in, IEA; ISO (5):
- Apip (APAF1 interacting protein)
- Epha2 (Eph receptor A2)
- Pkhd1 (PKHD1 ciliary IPT domain containing fibrocystin/polyductin)
- Rras (RAS related)
- Traf7 (TNF receptor associated factor 7)

Genes annotated directly: involved in, ISS; ISO (8):
Erbb2 Gstp1 Lyn Ptpn6 Ros1 Syk Ywhaz Zdhhc17

Shown not to apply (2):
- Rit2 (Ras-like without CAAX 2): involved in, ISO
- Tgfbr3 (transforming growth factor beta receptor 3): involved in, ISO

GO term: regulation of ERK1 and ERK2 cascade
Any process that modulates the frequency, rate or extent of signal transduction mediated by the ERK1 and ERK2 cascade.
Identifier: GO:0070372
Synonyms: regulation of ERK1 and ERK2 signaling pathway; regulation of ERK1 and ERK2 signalling pathway; regulation of ERK1/2 cascade
Parent terms: is a regulation of MAPK cascade
Regulates: regulates ERK1 and ERK2 cascade
Child terms with annotated genes: negative regulation of ERK1 and ERK2 cascade (94); positive regulation of ERK1 and ERK2 cascade (229)
